Organism: Homo sapiens
Source: Enrichr library Rummagene signatures
Set type: gene sets mined from supplementary tables of open-access papers
Resource: https://rummagene.com/

Labelled up (259):
ABCA12, ABCA13, ABI3BP, ACP3, ACTA1, ADAMDEC1, ADGRF1, ADH1A, ADH1B, ADH1C, ADH7, AKR1B10, AKR1B15, ALDH3A1, ALDH3B2, AMTN, ANGPTL1, ANKRD35, ANXA9, APLN, ARG1, ATP13A4, ATP6V0A4, BARX2, BICDL2,
BNIPL, BRDT, C7, CAVIN2, CCL8, CEACAM1, CEACAM21, CEACAM5, CEACAM6, CEACAM7, CES1, CES1P1, CFTR, CHRDL1, CIDEB, CILP, CKM, CLCA4, CLDN10, CNFN, COL10A1, COL22A1, CRABP2, CRCT1, CRISP3,
CRNN, CXCL1, CXCL10, CXCL11, CXCL13, CXCL17, CXCL2, CXCL3, CYP26A1, CYP2C18, CYP4B1, CYP4F3, CYSRT1, DAPL1, DEFB1, DSC1, EHF, ELAPOR1, ELF3, ENDOU, EPGN, EPHX3, FAM3D, FCER1A, FOXM1,
G0S2, GABRP, GCNT3, GCOM1, GGT6, GPR158, GPR15LG, GRHL3, HAPLN1, HOPX, HOXD13, HPGD, IFIT1, IFIT1B, IFIT2, IFIT3, IGF2BP1, IGSF10, IL1B, IL24, IL36A, IL36G, IL6, ITLN1, ITLN2,
KLHL41, KLK11, KLK13, KLK8, KRT1, KRT13, KRT15, KRT24, KRT33A, KRT4, KRT78, LAIR1, LAIR2, LCE3A, LCE3B, LCE3C, LCE3D, LCE3E, LCN2, LGI1, LPO, LTF, LYPD2, MAB21L4, MAGEA10,
MAGEA11, MAGEA3, MAGEA4, MAGEA6, MAGEA8, MAGEA9, MAGEA9B, MAGEC2, MAL, MAMDC2, MB, MMP1, MMP10, MMP11, MMP13, MMP3, MMP7, MMRN1, MTARC1, MUC1, MUC15, MUC19, MUC21, MX1, MX2,
MYBPC1, MYH14, MYH2, MYH7, MYL1, MYL11, MYL2, MYOC, MYT1L, MYZAP, NCCRP1, NLRP2, NLRP7, NOS2, NRAP, OGN, OLFM4, OMD, OR7C1, OR7C2, PADI1, PADI3, PAX1, PIP, PKHD1L1,
POF1B, POLR2M, PPP1R3C, PRELP, PRSS1, PRSS2, PRSS27, PRSS3, PRSS3P2, PSCA, PSG1, PSG3, PSG4, PSG6, PSG7, PSG8, PSG9, RAB25, RCCD1, RELN, RHCG, RNF212, RPS6KA6, RSAD2, S100A7,
S100A7A, S100A7P3, SAA1, SAA2, SAMD5, SBSN, SCARA5, SCEL, SERPINB10, SERPINB11, SERPINB2, SERPINB3, SERPINB4, SH3BGRL2, SLC15A1, SLC16A9, SLC5A7, SLN, SLURP1, SNX31, SORBS2, SPINK5, SPINK7, SPINK8, SPNS2,
SPRR2A, SPRR2B, SPRR2D, SPRR2E, SPRR2F, SPRR2G, SPRR3, SUSD4, TEX19, TFF1, TGM3, TKTL1, TMEM45B, TMPRSS11A, TMPRSS11B, TMPRSS11D, TMPRSS11E, TMPRSS11F, TMPRSS2, TNFRSF12A, TNN, TPRG1, TTC9, TTN, UBD,
UPK1A, UPK1B, VSIG10L, VSIG2, VTCN1, WIF1, WNK2, XIRP2, ZNF750

Gene set: PMC4575920-ganc-06-328-s001.xlsx-Supp Table 5-Supplementary Table 5 Significatly Up- And Down-Regulated Genes And miRNA In Laryngeal And Hypopharyngeal Tumors
Study: PMC4575920
